Organism: Mus musculus
Source: Mouse Genome Informatics, Mammalian Phenotype annotations of single-gene genotypes

Genes whose perturbation gives this phenotype (37):
- Abl1 (Abl proto-oncogene 1, non-receptor tyrosine kinase): Abl1<tm2.2Goff>/Abl1<tm2.2Goff> PMID:20980600
- Ccnd2 (cyclin D2): Ccnd2<tm1Wbg>/Ccnd2<tm1Wbg> PMID:10101126
- Cdk5 (cyclin dependent kinase 5): Cdk5<tm1Kul>/Cdk5<tm1Kul> PMID:8855328
- Chd7 (chromodomain helicase DNA binding protein 7): Chd7<Gt(XK403)Byg>/Chd7<+> PMID:29168327
- Dab1 (disabled 1): Dab1<tm1Bwh>/Dab1<tm1Bwh> PMID:18029196; Dab1<tm1Bwh>/Dab1<+> PMID:18029196; Dab1<scm>/Dab1<scm> PMID:8875886; 1 more
- Dner (delta/notch-like EGF repeat containing): Dner<tm1Hta>/Dner<tm1Hta> PMID:16298139
- Dscam (DS cell adhesion molecule): Dscam<del17>/Dscam<del17> PMID:18216855
- En2 (engrailed 2): En2<tm1Alj>/En2<tm1Alj> PMID:1672471; En2<tm2Alj>/En2<tm2Alj> PMID:7909289; En2<tm1Alj>/En2<tm1Alj> PMID:7909289; 1 more
- Fkrp (fukutin related protein): Fkrp<tm1Itl>/Fkrp<tm1Itl> PMID:20675713
- Foxp2 (forkhead box P2): Foxp2<tm1Momo>/Foxp2<tm1Momo> PMID:18287060; Foxp2<N549K>/Foxp2<N549K> PMID:18328704
- Gas1 (growth arrest specific 1): Gas1<tm1Fan>/Gas1<tm1Fan> PMID:11456442
- Gli2 (GLI-Kruppel family member GLI2): Gli2<tm1Alj>/Gli2<tm1Alj> PMID:15496441; Gli2<tm6.1Alj>/Gli2<tm6.1Alj> PMID:16571625; Gli2<tm1Alj>/Gli2<tm6.1Alj> PMID:16571625
- Gnpat (glyceronephosphate O-acyltransferase): Gnpat<tm1Just>/Gnpat<tm1Just> PMID:19270340
- Grid2 (glutamate receptor, ionotropic, delta 2): Grid2<Lc-J>/Grid2<+> PMID:9271665
- Lmx1a (LIM homeobox transcription factor 1 alpha): Lmx1a<dr-J>/Lmx1a<dr-J> PMID:1638738; Lmx1a<dr-8J>/Lmx1a<dr-8J> PMID:17019651; Lmx1a<dr-7J>/Lmx1a<dr-7J> PMID:17019651; 3 more
- Map1b (microtubule-associated protein 1B): Map1b<Gt(IRESBetageo)2Pgr>/Map1b<Gt(IRESBetageo)2Pgr> PMID:11085878
- mea (meander tail): mea/mea PMID:8292822
- Myh10 (myosin, heavy polypeptide 10, non-muscle): Myh10<tm3Rsad>/Myh10<tm3Rsad> PMID:15034141; Myh10<tm6(Myh9/GFP)Rsad>/Myh10<tm6(Myh9/GFP)Rsad> PMID:17519229
- Nfia (nuclear factor I/A): Nfia<tm1Rmg>/Nfia<tm1Rmg> PMID:17553984
- Npas3 (neuronal PAS domain protein 3): Npas3<tm1Ewb>/Npas3<tm1Ewb> PMID:16190882
- Otx1 (orthodenticle homeobox 1): Otx1<tm3(OTX2)Asim>/Otx1<tm3(OTX2)Asim> PMID:10068635; Otx1<tm2(otd)Asim>/Otx1<tm2(otd)Asim> PMID:9521907
- Pax5 (paired box 5): Pax5<tm1Mbu>/Pax5<tm1Mbu> PMID:8790871
- Pex2 (peroxisomal biogenesis factor 2): Pex2<tm1Plf>/Pex2<tm1Plf> PMID:12746876
- Plcb4 (phospholipase C, beta 4): Plcb4<tm1Hssh>/Plcb4<tm1Hssh> PMID:9305844
- Plxnb2 (plexin B2): Plxnb2<tm1Matl>/Plxnb2<tm1Matl> PMID:17409257; Plxnb2<tm1Rkun>/Plxnb2<tm1Rkun> PMID:17554007
- Pomgnt1 (protein O-linked mannose beta 1,2-N-acetylglucosaminyltransferase): Pomgnt1<Gt(OST179231)Lex>/Pomgnt1<Gt(OST179231)Lex> PMID:16458488
- Pomk (protein-O-mannose kinase): Pomk<Gt(OST243203)Lex>/Pomk<Gt(OST243203)Lex> PMID:21746835
- Pou1f1 (POU domain, class 1, transcription factor 1): Pou1f1<dw-J>/Pou1f1<dw-J> PMID:9779941
- Rora (RAR-related orphan receptor alpha): Rora<sg>/Rora<sg> PMID:13912552
- Skor2 (SKI family transcriptional corepressor 2): Skor2<Tn(sb-Tyr)1799B.CA7Ove>/Skor2<Tn(sb-Tyr)1799B.CA7Ove> PMID:21937600
- Sun1 (Sad1 and UNC84 domain containing 1): Sun1<tm1.1Ktj>/Sun1<tm1.1Ktj> PMID:26035387
- Tmem176b (transmembrane protein 176B): Tmem176b<tm1Tto>/Tmem176b<tm1Tto> PMID:16814752
- tmgc32: tmgc32/tmgc32
- Trp53 (transformation related protein 53): Trp53<tm1.1Manf>/Trp53<tm1.1Manf> PMID:24013501
- Zbtb18 (zinc finger and BTB domain containing 18): Zbtb18<tm1Haok>/Zbtb18<tm1Haok> PMID:19409883
- Zic1 (zinc finger protein of the cerebellum 1): Zic1<tm1Jaru>/Zic1<tm1Jaru> PMID:9412507; Zic1/Zic4<tm1Kjmi>/Zic1<+> PMID:15338008; Zic1<tm1Jaru>/Zic1<+> PMID:15338008
- Zic4 (zinc finger protein of the cerebellum 4): Zic1/Zic4<tm1Kjmi>/Zic4<+> PMID:15338008; Zic4<tm2Kjmi>/Zic4<+> PMID:15338008

Further genes annotated to more specific terms (24):
- Ahi1 (Abelson helper integration site 1)
- Atoh1 (atonal bHLH transcription factor 1)
- B4galt2 (UDP-Gal:betaGlcNAc beta 1,4- galactosyltransferase, polypeptide 2)
- Cep290 (centrosomal protein 290)
- Cers1 (ceramide synthase 1)
- Chmp1a (charged multivesicular body protein 1A)
- Ctnna2 (catenin alpha 2)
- Cxcr4 (C-X-C motif chemokine receptor 4)
- En1 (engrailed 1)
- Fign (fidgetin)
- Gli3 (GLI-Kruppel family member GLI3)
- Kcnj6 (potassium inwardly-rectifying channel, subfamily J, member 6)
- Khdrbs1 (KH domain containing, RNA binding, signal transduction associated 1)
- Lmnb2 (lamin B2)
- Lrp8 (low density lipoprotein receptor-related protein 8, apolipoprotein e receptor)
- Met (met proto-oncogene, receptor tyrosine kinase)
- Mid1 (midline 1)
- Neurod4 (neurogenic differentiation 4)
- Nfib (nuclear factor I/B)
- Pole4 (polymerase (DNA-directed), epsilon 4 (p12 subunit))
- Reln (reelin)
- Unc5c (unc-5 netrin receptor C)
- Vldlr (very low density lipoprotein receptor)
- Zfp423 (zinc finger protein 423)

Phenotype: abnormal cerebellar foliation
any anomaly of the pattern of the ten cerebellar lobules; in mammals, the vermis portion of the cerebellum has a foliation pattern along the AP axis that is distinct from the lateral cerebellar hemispheres and the intermediate zone that separates the vermis from the lateral hemispheres; in addition, each of the ten basic lobules can be subdivided into sublobules but strain and species differences are reported
Identifier: MP:0000857
Parent terms: is a abnormal cerebellum development; is a abnormal cerebellum lobule morphology
Child terms with annotated genes: absent cerebellar foliation (7); abnormal cerebellar lobule formation (11); reduced cerebellar foliation (20); increased cerebellar foliation (1)
